Gene set: Cardiomyopathies, Primary
Species: Homo sapiens
Database: Enrichr library DisGeNET
Set type: genes associated with a disease
Resource: https://www.disgenet.org

Genes (91):
PPP1R1A IL4 UTS2R GRK2 IGF1R AQP2 AVPR2 CS HGF MAPK3 AVP SGCD TLR2 THPO ADORA2A MYOT IL18 TMEM70 MYBPC3 NOS1 XDH AGTR1 RAD51 ITGB1 NOS3
MAP3K5 LPL IFNG CBLIF TNNT2 SGCB EDN1 LAMP2 PDK2 LDHA OLR1 TNNI3 MT-CO1 TRIM63 CAT NDUFS2 DMD ACSL1 ADRB2 MAPK1 FKBP1B TNF CASR ADCY5 EPG5
CCL2 RHOJ ADCYAP1 EPO PLN NDUFV2 MAPK14 IL6 FASLG SOD2 UTS2 MAPK11 PPARGC1A TP53 TXN AGT POMC DES ATF3 HSPD1 AKT1 PTGS2 PRKAA2 FAS BDKRB2
MIF PDE2A NPPB PRKCE LRP1 PARP1 STAT3 SCO2 PPARD YWHAH HSPE1 CYP2C9 IL1B TIMP2 CBR1 IL1A
